Organism: Homo sapiens
Source: ChEA3 tissue library, retina
Content: genes co-expressed with the factor in samples of this tissue

Co-expressed genes (300):
RAET1M, POTEB, FBXL2, MUC12, ZNF773, RP11-566K19.12, CDC20B, SCGB3A2, CFAP92, LY9, PNLIPRP1, CSF2RA, HHLA2, MTCO1P46, RP11-93M12.1, CATSPERG, TMPRSS2, SDR42E1, C13orf42, RPL39L, TMEM154, KIR3DL2, CD300E, TIGIT, RP11-1217F2.17,
LIMS3, AQP7, CASP10, ADGRG4, GAB3, PMM2, LILRA1, HHLA1, OR7A17, TCF23, CLNK, KCNMB1, ZNF670-ZNF695, GOLGA6L6, C12orf76, AC008132.13, ABHD12B, MTND4LP30, HYAL4, FOXL2NB, ADGRE2, TRIM53AP, MUC3A, GABRP, FAM47E,
GAPT, VTCN1, ALOX12P2, ASB18, FCAR, NPAP1, ZNF571, MUC4, CTD-2311M21.2, ABCC13, SCIN, FAR2P1, SPTLC3, UTS2B, MYOM3, CD1C, RP4-771M4.2, RP11-481L19.3, CHST6, GYG2P1, ANKRD36BP2, MTND5P18, L2HGDH, LILRA5, MTND6P19,
WTIP, TRPV3, NLRP8, LINC02898, AL023806.1, NPB, TMEM182, SSX5, SFTPB, CALB1, SACK1F, MTND5P6, VAV1, HLA-L, VNN3P, TACR2, MTRFR, SIDT1, PLCXD3, SCIMP, ZNF519, SIGLEC8, DNAH3, OR4A14P, SLC22A2,
ACSM2A, CCDC125, NADSYN1, SDR9C7, MYLK3, OPHN1, GRAMD4P3, KLKP1, ATXN3, RP11-153M7.3, CCL3L3, GSTO2, RP11-193H5.8, MUC6, APOL4, MTND2P13, AC009299.4, S100A7A, INO80C, ANKRD13C-DT, SNX20, TMC1, CYP2B6, KLHL33, TMEM212,
MYORG, WHAMMP3, KCNA7, CCDC30, TPTEP1, ZKSCAN3, AL691477.1, SPINK1, CYSLTR1, KCNJ6, MAS1, GOLGA2P11, RP11-346I3.2, PARP15, CTB-167G5.6, MTND5P32, REDIC1, HRG, RP11-159F24.2, CYB5R5, FBXO15, TESPA1, LRRK1, CFAP54, RP11-72K17.2,
CCDC122, MTATP6P2, OR9G9, BX004987.1, RP11-421K23.1, SHISA9, AKR1B15, AL360294.1, TLR10, SPATA31D1, KCNJ15, IYD, ARMC3, ALG11, HELB, RP11-147B8.4, TOGARAM2, REL, ZNF383, KLRD1, CYB5R4, CMSS1, SLC9A4, MTND5P13, AC073065.3,
GBP4, PTAFR, IQCF3, CCDC169, GNRHR2, FBXO24, CHIT1, XAF1, PIK3C2G, FCRL5, PPIAL4G, PTPRC, LILRB4, ANKRD26P1, KCNV1, PPP5D1P, ZNF675, OR2T7, RP11-809N15.3, SLFN12L, TMC2, ABCC9, C4BPB, GPR82, MORC4,
ZC3H11D, CLN8, FCGR2B, LINC00680, ORC4, CLEC4M, POU2F3, ATP5F1AP10, OLA1P3, RP11-574M7.1, LILRA2, REXO1L1P, FAM228B, OR4C4P, GADL1, ADGRD2, C4orf36, WDPCP, CYP3A5, SH2D6, NFX1, HNRNPA1P54, IFIT2, RP11-231P20.2, SULT1B1,
MTCO1P1, MAB21L3, NAALADL2, SMIM31, KYNU, FAM169BP, PRORY, INSL4, BSND, ANKRD20A19P, PCSK5, RP11-504P24.3, ASTN2, SEC14L6, OR7E94P, HMGB1P4, TMEM106A, RP11-536C10.3, TMEM236, C5AR2, CORIN, CIBAR2, INKA2, SLC22A11, VWA3B,
MTO1, VNN1, ERVW-1, ZSCAN30, NCKAP1L, RP11-526A4.1, FGD2, SFT2D2, FCGR3B, ADAMTS4, CHMP1B2P, CYP8B1, AC079753.4, HNRNPA1P23, TEX9, ZNF556, MLIP, SHC4, HTR3B, HOXB13, STK33, CAPN13, C16orf54, STK3, HYPK,
RP11-307A17.2, RP11-455G16.1, ATP9B, GPR141, COG6, F2RL3, ACSF3, WHAMMP2, NECTIN4-AS1, MX2, MUC17, AIRE, LINC00431, CYP46A1, RP4-809F18.1, CFAP69, WFDC8, TBC1D8B, FAM197Y3, SLC14A2, ANKLE1, AC008072.1, TNFRSF9, RP11-38O23.4, GALR1

Transcription factor: ZSCAN5A (zinc finger and SCAN domain containing 5A)
